Mayaro virus nonstructural protein nsP4
Homo sapiens, Enrichr library Virus-Host PPI P-HIPSTer 2020

Set type: human proteins that interact, or are predicted to interact, with a virus or viral protein
Resource: http://phipster.org/

Genes (28):
STAT3 CUL1 RBL1 SQSTM1 YWHAZ YWHAG TP53 ATM CSNK2A1 YWHAH EGFR BRCA1 BAG3 NPM1 RB1 CD8A RBL2 CDK2 YWHAB STAT1 GRB2 GSK3B YWHAQ FN1 SFN
TRIB3 YWHAE VARS1
